microRNA set: MIR853
Species: Arabidopsis thaliana
Database: miEAA, miRBase Family precursor

microRNAs (1):
- ath-MIR853
